Gene-disease associations from all sources, text mining included, DisGeNET
Organism: Homo sapiens

Epispadias, male (disorder): AR, CCN1, TGFB1, PARM1
Epithelial Recurrent Erosion Dystrophy: COL17A1, TGFBI, TRIB1, DNAJC9, TAS2R14
Epithelial basement membrane dystrophy: TGFBI
Epithelial-myoepithelial carcinoma: SGTA, TP53, ANO1
Epithelioid Cell Melanoma: BRAF, ERBB3, NOTCH1, TGFB1
Epithelioid Malignant Peripheral Nerve Sheath Tumor: SMARCB1, BRAF
Epithelioid hemangioendothelioma of lung: KDR
Epithelioid hemangioma of skin: FOSB, FOS, LGALS9, TRBV20OR9-2, THSD7A
Epithelioid sarcoma non-metastatic: SMARCB1
Epstein Barr virus positive mucocutaneous ulcer: MTX1, CD274
Epstein syndrome (disorder): MYH9
Epstein-Barr virus associated lymphoma: CDK9
Equinus Deformity: ANXA3, MTHFR
Equinus calcaneus: HADHA, HADHB, HOXD10
Erosive gastroduodenitis: ABCC1, ABCB6
Erosive oral lichen planus: IL17A, IL23A
Erosive osteoarthrosis: COMP, HLA-A, NODAL
Erratic myoclonus: EPM2A, KIF1C, NHLRC1
Eruptive melanocytic nevi: BRAF
Eruptive xanthoma: LPL, APOC2, LIPC, NF1
Erysipelothrix infection: HEXA, ICAM1
Erythema Multiforme Major: HLA-B
Erythema marginatum: SERPING1
Erythema multiforme-like lupus erythematosus: CALR, TRIM21, SSB, BTG3
Erythema of the eyelids: PRG4
Erythematotelangiectatic Rosacea: VEGFA
Erythematous papule: HAVCR2
Erythematous plaque: SDHD, HAVCR2
Erythrocyte Amp Deaminase Deficiency: AMPD3
Erythrocyte Lactate Transporter Defect: SLC16A1
Erythrocytosis due to tissue hypoxemia: VHL
Erythrocytosis, Familial, 3: EGLN1
Erythrocytosis, Familial, 4: EPAS1
Erythroderma, Maculopapular: HLA-A, HLA-E
Erythrodermic lamellar ichthyosis: IVL
Erythrodermic mycosis fungoides: ANG
Erythrodontia: UROS
Erythrodysplasia: DDX41
Erythrokeratoderma, Reticular: KRT1, KRT10
Erythrokeratodermia with ataxia: ELOVL4
